GO term: protein phosphatase activator activity
Species: Gallus gallus
Database: Gene Ontology annotations
Description: Binds to and increases the activity of a protein phosphatase.
Identifier: GO:0072542
Parent terms: is a phosphatase activator activity; is a protein phosphatase regulator activity
Child terms with annotated genes: protein tyrosine phosphatase activator activity (4)
Aspect: molecular function
Evidence codes: IBA biological aspect of ancestor; IEA electronic annotation; ISS sequence or structural similarity

Genes annotated directly (2):
- PHACTR4 (phosphatase and actin regulator 4): enables, IEA; ISS
- PPP2R5A (protein phosphatase 2 regulatory subunit B'alpha): contributes to, IEA | enables, IBA

Genes annotated directly: enables, IEA (5):
HSP90AB1, AMBRA1, GNA12, B3GAT3, CALM1

Genes annotated directly: enables, IBA (5):
- PPP2R5D (protein phosphatase 2 regulatory subunit B'delta)
- PPP2R5E (protein phosphatase 2 regulatory subunit B'epsilon)
- PPP4R3A (protein phosphatase 4 regulatory subunit 3A)
- PPP4R3B (protein phosphatase 4 regulatory subunit 3B)
- TIPRL (TOR signaling pathway regulator)

Further genes annotated to more specific terms (4):
- A0A8V0XYB6
- PTPA (protein phosphatase 2 phosphatase activator)
- SLC39A10 (solute carrier family 39 member 10)
- VCAN (versican)
